muscle cell of metathoracic ventral oblique muscle 3
Drosophila melanogaster, Alliance of Genome Resources curated wild-type expression

Any muscle cell (FBbt:00005074) that is part of some metathoracic ventral oblique muscle 3 (FBbt:00058403).

Identifier: FBbt:00000572
Parent terms: is a metathoracic ventral oblique muscle cell; is a muscle cell of ventral oblique muscle 3; part of metathoracic ventral oblique muscle 3

Genes expressed here (1):
- Ptx1 (Ptx1): (embryonic stage 16, in situ reporter) PMID:9431811
